Glypican 1 network
Mus musculus, NCI-Nature Pathway Interaction Database, Enrichment Map gene sets

Note: members projected from human orthologs

Genes (24):
- Fgfr1 (fibroblast growth factor receptor 1)
- Serpinc1 (serine (or cysteine) peptidase inhibitor, clade C (antithrombin), member 1)
- Yes1 (YES proto-oncogene 1, Src family tyrosine kinase)
- Tgfbr2 (transforming growth factor, beta receptor II)
- Slit2 (slit guidance ligand 2)
- Smad2 (SMAD family member 2)
- Src (src proto-oncogene, non-receptor tyrosine kinase)
- Nrg1 (neuregulin 1)
- Lama1 (laminin, alpha 1)
- Fgf2 (fibroblast growth factor 2)
- Tgfb1 (transforming growth factor, beta 1)
- App (amyloid beta precursor protein)
- Gpc1 (glypican 1)
- Tgfb3 (transforming growth factor, beta 3)
- Prnp (prion protein)
- Lyn (Lyn proto-oncogene, Src family tyrosine kinase)
- Vegfa (vascular endothelial growth factor A)
- Fgr (FGR proto-oncogene, Src family tyrosine kinase)
- Tgfbr1 (transforming growth factor, beta receptor I)
- Fyn (Fyn proto-oncogene, Src family tyrosine kinase)
- Blk (Blk proto-oncogene, Src family tyrosine kinase)
- Lck (lck proto-oncogene, Src family tyrosine kinase)
- Hck (Hck proto-oncogene, Src family tyrosine kinase)
- Flt1 (FMS-like tyrosine kinase 1)
